catalytic activity, acting on RNA
Canis lupus familiaris, Gene Ontology annotations

Catalytic activity that acts to modify RNA.

Identifier: GO:0140098
Parent terms: is a catalytic activity, acting on a nucleic acid
Child terms with annotated genes: second spliceosomal transesterification activity (1); RNA helicase activity (70); RNA-3'-phosphate cyclase activity (1); RNA nuclease activity (97); RNA methyltransferase activity (62); RNA guanylyltransferase activity (2); RNA ligase activity (3); DNA/RNA helicase activity (6); mRNA 5'-diphosphatase activity (1); oxidative RNA demethylase activity (8); tyrosyl-RNA phosphodiesterase activity (1); RNA uridylyltransferase activity (3); RNA polymerase activity (25); template-free RNA nucleotidyltransferase activity (1); catalytic activity, acting on a tRNA (148); catalytic activity, acting on a rRNA (24); mRNA 5'-triphosphate monophosphatase activity (1); RNA 2',3'-cyclic phosphatase activity (1); RNA 2'-phosphatase activity (1)
Aspect: molecular function
Further genes annotated only to more specific terms: 374
Evidence codes: IEA electronic annotation

Genes annotated directly (1):
- NUDT12 (nudix hydrolase 12): enables, IEA
